Organism: Homo sapiens
Source: Gene Ontology annotations
Aspect: molecular function
Evidence codes: IBA biological aspect of ancestor; IDA direct assay; IEA electronic annotation; IMP mutant phenotype; NAS non-traceable author statement; TAS traceable author statement

Genes annotated directly (12):
- MMP15 (matrix metallopeptidase 15): enables, TAS (has input LRP1) PMID:14645246
- METAP1 (methionyl aminopeptidase 1): enables, IEA; IBA
- RNPEP (arginyl aminopeptidase): enables, IBA; IEA
- METAP1D (methionyl aminopeptidase type 1D, mitochondrial): enables, IEA; IBA
- XPNPEP3 (X-prolyl aminopeptidase 3): enables, IDA PMID:25609706; IDA PMID:28476889; IEA
- MMP17 (matrix metallopeptidase 17): enables, TAS (has input LRP1) PMID:14645246
- MMP16 (matrix metallopeptidase 16): enables, TAS (has input LRP1) PMID:14645246; IDA (has input PRNP) PMID:24970228
- ENPEP (glutamyl aminopeptidase): enables, IDA PMID:23888046; NAS PMID:8244382; IDA PMID:8346219; IBA
- RNPEPL1 (arginyl aminopeptidase like 1): enables, IDA PMID:11017071; IBA; IEA
- LTA4H (leukotriene A4 hydrolase): enables, IMP PMID:11675384; IEA
- XPNPEP1 (X-prolyl aminopeptidase 1): enables, IDA PMID:18515364; IDA PMID:35165443; IEA
- MMP14 (matrix metallopeptidase 14): enables, TAS (has input MMP2; has input LRP1) PMID:14645246; IDA (has input PRNP) PMID:24970228

Genes annotated directly: enables, IBA (9):
ANPEP DNPEP ERAP1 ERAP2 LNPEP LVRN NPEPPS NPEPPSP1 TRHDE

Genes annotated directly: enables, IEA (5):
- METAP2 (methionyl aminopeptidase 2)
- PEPD (peptidase D)
- AOPEP (aminopeptidase O (putative))
- LAP3 (leucine aminopeptidase 3)
- XPNPEP2 (X-prolyl aminopeptidase 2)

GO term: metalloaminopeptidase activity
Catalysis of the hydrolysis of a single N-terminal amino acid residue from a polypeptide chain by a mechanism in which water acts as a nucleophile, one or two metal ions hold the water molecule in place, and charged amino acid side chains are ligands for the metal ions.
Identifier: GO:0070006
Parent terms: is a aminopeptidase activity; is a metalloexopeptidase activity
